Organism: Homo sapiens
Source: Enrichr library DSigDB
Set type: genes related to a drug: targets, kinase assay hits, perturbation signatures and literature links
Resource: http://tanlab.ucdenver.edu/DSigDB/DSigDBv1.0/

Genes (20):
ABCB1, AR, CHRM1, CHRM4, CHRM5, CYP2C8, DDR2, DRD1, DRD2, DRD3, GLP1R, HTT, IDH1, IL1B, KCNH2, KCNQ1, MLLT3, PLCG1, TDP1, TNF

Set: Nortriptyline hydrochloride BOSS
